# PMC8006316-Table 3.xlsx-Mock Vs May 50 Most UP-id

Organism: Homo sapiens
Source: Enrichr library Rummagene signatures
Set type: gene sets mined from supplementary tables of open-access papers
Resource: https://rummagene.com/

Labelled up (51):
- IGF2 (insulin like growth factor 2)
- TRAPPC1 (trafficking protein particle complex subunit 1)
- EMILIN1 (elastin microfibril interfacer 1)
- SDC2 (syndecan 2)
- CHPF (chondroitin polymerizing factor)
- CHST1 (carbohydrate sulfotransferase 1)
- COL8A2 (collagen type VIII alpha 2 chain)
- COL8A1 (collagen type VIII alpha 1 chain)
- TIMP2 (TIMP metallopeptidase inhibitor 2)
- CALU (calumenin)
- PGM1 (phosphoglucomutase 1)
- COL3A1 (collagen type III alpha 1 chain)
- CTSD (cathepsin D)
- ALDOC (aldolase, fructose-bisphosphate C)
- DCN (decorin)
- FBLN2 (fibulin 2)
- ISLR (immunoglobulin superfamily containing leucine rich repeat)
- ITGA8 (integrin subunit alpha 8)
- PRELP (proline and arginine rich end leucine rich repeat protein)
- ALDH1A1 (aldehyde dehydrogenase 1 family member A1)
- PCK2 (phosphoenolpyruvate carboxykinase 2, mitochondrial)
- SCUBE3 (signal peptide, CUB domain and EGF like domain containing 3)
- SERPING1 (serpin family G member 1)
- FBLN1 (fibulin 1)
- FN1 (fibronectin 1)
- PHACTR2 (phosphatase and actin regulator 2)
- FMOD (fibromodulin)
- NTN4 (netrin 4)
- GPC4 (glypican 4)
- EFEMP1 (EGF-like fibulin extracellular matrix protein 1)
- COL1A1 (collagen type I alpha 1 chain)
- BGN (biglycan)
- CEMIP (cell migration inducing hyaluronidase 1)
- MMP2 (matrix metallopeptidase 2)
- FBLN5 (fibulin 5)
- COL1A2 (collagen type I alpha 2 chain)
- MAGED2 (MAGE family member D2)
- SERPINH1 (serpin family H member 1)
- COL14A1 (collagen type XIV alpha 1 chain)
- ASPN (asporin)
- NID1 (nidogen 1)
- HTRA1 (HtrA serine peptidase 1)
- TNXB (tenascin XB)
- PROS1 (protein S)
- TNXA (tenascin XA (pseudogene))
- GLB1 (galactosidase beta 1)
- DAG1 (dystroglycan 1)
- COL15A1 (collagen type XV alpha 1 chain)
- PCOLCE (procollagen C-endopeptidase enhancer)
- RAB27B (RAB27B, member RAS oncogene family)
- RARRES2 (retinoic acid receptor responder 2)

Study: PMC8006316
